Gene set: cornea development in camera-type eye
Species: Homo sapiens
Database: Harmonizome dataset GO Biological Process Annotations
Description: The progression of the cornea over time, from its formation to the mature structure. The cornea is the transparent structure that covers the anterior of the eye. (Gene Ontology, GO_0061303)
Link: http://amigo.geneontology.org/amigo/term/GO:0061303
Set type: biological process
Association: gene-biological process associations from curated gene annotations
Measurement: association by literature curation

Genes (10):
- KERA (keratocan)
- KRT12 (keratin 12)
- PAX6 (paired box 6)
- SOX11 (SRY-box transcription factor 11)
- TFAP2A (transcription factor AP-2 alpha)
- TWIST2 (twist family bHLH transcription factor 2)
- WNT2B (Wnt family member 2B)
- WNT6 (Wnt family member 6)
- WNT9A (Wnt family member 9A)
- WNT9B (Wnt family member 9B)
